Hearing impairment (part 2 of 3)
Homo sapiens, Human Phenotype Ontology gene annotations

A decreased magnitude of the sensory perception of sound.

Identifier: HP:0000365
Synonyms: Deafness; Hearing defect; Hypacusis
Parent terms: is a Hearing abnormality
Child terms with annotated genes: Conductive hearing impairment (411); Sensorineural hearing impairment (1011); Progressive hearing impairment (62); High-frequency hearing impairment (8); Unilateral deafness (4); Aminoglycoside-induced hearing loss (1); Mild hearing impairment (8); Severe hearing impairment (15); Profound hearing impairment (15)
Further genes annotated only to more specific terms: 824

Genes with this phenotype in their diseases, continued:
- CERS3: Congenital ichthyosiform erythroderma (ORPHA:79394, frequent)
- BEAN1: Spinocerebellar ataxia type 31 (ORPHA:217012, occasional)
- OTUD6B (OTU deubiquitinase 6B): intellectual developmental disorder with dysmorphic facies, seizures, and distal limb anomalies (OMIM:617452); Early-onset seizures-distal limb anomalies-facial dysmorphism-global developmental delay syndrome (ORPHA:505237, frequent)
- FXN: Friedreich ataxia (ORPHA:95, occasional)
- IFT140: Leber congenital amaurosis (ORPHA:65, occasional)
- RERE: RERE-related neurodevelopmental syndrome (ORPHA:494344, occasional)
- DNAAF19: Primary ciliary dyskinesia (ORPHA:244, occasional)
- POU4F3: autosomal dominant nonsyndromic hearing loss 15 (OMIM:602459, obligate)
- UBE3C: neurodevelopmental disorder with absent speech and movement and behavioral abnormalities (OMIM:620270, 2/3)
- PMPCB: multiple mitochondrial dysfunctions syndrome 6 (OMIM:617954, very rare)
- DCTN4: Cystic fibrosis (ORPHA:586, very rare)
- ALG3 (ALG3 alpha-1,3- mannosyltransferase): ALG3-CDG (ORPHA:79321, frequent)
- OAT: Gyrate atrophy of choroid and retina (ORPHA:414, occasional)
- DNAH1: ciliary dyskinesia, primary, 37 (OMIM:617577, 1/1); Primary ciliary dyskinesia (ORPHA:244, occasional)
- MYD88: Waldenström macroglobulinemia (ORPHA:33226, occasional)
- PI4KA: Bilateral perisylvian polymicrogyria (ORPHA:98889, occasional)
- ZNF462: Weiss-Kruszka Syndrome (ORPHA:502430, occasional); Weiss-Kruszka syndrome (OMIM:618619, 3/24)
- RFWD3: Fanconi anemia (ORPHA:84, occasional)
- ATP1A2: Familial or sporadic hemiplegic migraine (ORPHA:569, frequent)
- PIEZO2: Gordon syndrome (ORPHA:376, occasional)
- EPS8L2: hearing loss, autosomal recessive 106 (OMIM:617637, 2/2)
- SLC33A1 (solute carrier family 33 member 1): Huppke-Brendel syndrome (OMIM:614482, 5/5)
- MCTP2: Distal deletion 15q syndrome (ORPHA:1596, frequent)
- FANCD2: Fanconi anemia (ORPHA:84, occasional); Fanconi anemia complementation group D2 (OMIM:227646, 1/29)
- CABP2: autosomal recessive nonsyndromic hearing loss 93 (OMIM:614899)
- UBE2T: Fanconi anemia (ORPHA:84, occasional); Fanconi anemia complementation group T (OMIM:616435, 1/2)
- SPEN (spen family transcriptional repressor): Radio-Tartaglia syndrome (OMIM:619312, 3/31)
- TBCK: hypotonia, infantile, with psychomotor retardation and characteristic facies 3 (OMIM:616900, 1/24)
- BBS9: Bardet-Biedl syndrome (ORPHA:110, occasional)
- NALCN (sodium leak channel, non-selective): Freeman-Sheldon syndrome (ORPHA:2053, frequent)
- SMARCD1: Coffin-Siris syndrome (ORPHA:1465, frequent)
- MKKS: Bardet-Biedl syndrome (ORPHA:110, occasional)
- HSD17B4: d-bifunctional protein deficiency (OMIM:261515, 29/64)
- INS (insulin): Isolated permanent neonatal diabetes mellitus (ORPHA:99885, occasional)
- RPL11: Diamond-Blackfan anemia 7 (OMIM:612562)
- VDR: vitamin D-dependent rickets, type 2A (OMIM:277440, 1/1)
- PDE4D: PDE4D haploinsufficiency syndrome (ORPHA:439822, occasional); Acrodysostosis (ORPHA:950, frequent)
- KIT: Piebaldism (ORPHA:2884, occasional)
- B3GLCT: Peters plus syndrome (OMIM:261540)
- STAT3 (signal transducer and activator of transcription 3): Isolated permanent neonatal diabetes mellitus (ORPHA:99885, occasional)
- UNC45A: osteootohepatoenteric syndrome (OMIM:619377, 4/4)
- PIEZO1: lymphatic malformation 6 (OMIM:616843)
- UGGT1: Congenital disorder of glycosylation, type IICC (OMIM:621381, 2/10)
- DVL3: Autosomal dominant Robinow syndrome (ORPHA:3107, occasional); autosomal dominant Robinow syndrome 3 (OMIM:616894, 1/4)
- NME8 (NME/NM23 family member 8): Primary ciliary dyskinesia (ORPHA:244, occasional)
- SRSF1: neurodevelopmental disorder with dysmorphic facies and behavioral abnormalities (OMIM:620489, 1/16)
- HDAC9: auriculocondylar syndrome 4 (OMIM:620457, 6/6)
- CFAP74: Primary ciliary dyskinesia (ORPHA:244, occasional)
- IDUA: Hurler syndrome (OMIM:607014, occasional); Hurler syndrome (ORPHA:93473, frequent)
- PCYT1A: Leber congenital amaurosis (ORPHA:65, occasional)
- GINS3: Meier-Gorlin syndrome 9 (OMIM:621512, 1/6)
- LMNA: Mandibuloacral dysplasia with type A lipodystrophy (ORPHA:90153, occasional)
- DARS2: Leukoencephalopathy with brain stem and spinal cord involvement-high lactate syndrome (ORPHA:137898, very rare)
- VPS33B: arthrogryposis, renal dysfunction, and cholestasis 1 (OMIM:208085, 4/62); Arthrogryposis-renal dysfunction-cholestasis syndrome (ORPHA:2697, occasional)
- SCN1A (sodium voltage-gated channel alpha subunit 1): Familial or sporadic hemiplegic migraine (ORPHA:569, frequent)
- GRHL3 (grainyhead like transcription factor 3): Submucosal cleft palate (ORPHA:155878, occasional)
- CACNA1D: sinoatrial node dysfunction and deafness (OMIM:614896, 6/6)
- GCH1: Autosomal dominant dopa-responsive dystonia (ORPHA:98808, frequent)
- HYAL2: Muggenthaler-Chowdhury-Chioza syndrome (OMIM:621063, 1/7)
- PEX1: Infantile Refsum disease (ORPHA:772, frequent); Deafness-enamel hypoplasia-nail defects syndrome (ORPHA:3220, very frequent); peroxisome biogenesis disorder 1A (Zellweger) (OMIM:214100, 4/4)
- SLC26A9 (solute carrier family 26 member 9): Cystic fibrosis (ORPHA:586, very rare)
- P4HA2: Giant cell arteritis (ORPHA:397, occasional)
- SIX5: BOR syndrome (ORPHA:107, very frequent); branchiootorenal syndrome 2 (OMIM:610896, 4/4)
- EPHA10: hearing loss, autosomal dominant 88 (OMIM:620283)
- MED12: blepharophimosis - intellectual disability syndrome, MKB type (OMIM:300895, 3/5)
- ATL3: Hereditary sensory and autonomic neuropathy type 1 (ORPHA:36386, occasional)
- GLYCTK: D-glyceric aciduria (ORPHA:941, occasional)
- TULP1: Leber congenital amaurosis (ORPHA:65, occasional)
- PITX2: Axenfeld-Rieger syndrome (ORPHA:782, frequent)
- PLA2G6 (phospholipase A2 group VI): neurodegeneration with brain iron accumulation 2A (OMIM:256600)
- MYSM1: Congenital progressive bone marrow failure-B-cell immunodeficiency-skeletal dysplasia syndrome (ORPHA:508542, occasional)
- CHD4: Sifrim-Hitz-Weiss syndrome (OMIM:617159, 4/5)
- USP9X: intellectual developmental disorder, X-linked 99, syndromic, female-restricted (OMIM:300968, 11/17); X-linked female restricted facial dysmorphism-short stature-choanal atresia-intellectual disability (ORPHA:480880, occasional)
- TINF2: dyskeratosis congenita, autosomal dominant 3 (OMIM:613990); Dyskeratosis congenita (ORPHA:1775, occasional)
- TTC19: mitochondrial complex III deficiency nuclear type 2 (OMIM:615157, 1/4)
- TWIST2: Barber-Say syndrome (ORPHA:1231, very frequent); Barber-Say syndrome (OMIM:209885, 1/12); ablepharon macrostomia syndrome (OMIM:200110, 3/10); 1 more
- REV3L: Moebius syndrome (ORPHA:570, occasional)
- SMC3: Cornelia de Lange syndrome 3 (OMIM:610759, 7/13)
- DACT1: Townes-Brocks syndrome (ORPHA:857, frequent)
- NDUFA13: mitochondrial complex I deficiency, nuclear type 28 (OMIM:618249, 2/2)
- IL17RD: hypogonadotropic hypogonadism 18 with or without anosmia (OMIM:615267, 6/8)
- BBS4: Bardet-Biedl syndrome (ORPHA:110, occasional)
- LGI1: developmental and epileptic encephalopathy 121 (OMIM:621475, 1/3)
- NHP2: Dyskeratosis congenita (ORPHA:1775, occasional)
- KITLG: Waardenburg syndrome type 2 (ORPHA:895, very frequent)
- HECTD4: neurodevelopmental disorder with seizures, spasticity, and complete or partial agenesis of the corpus callosum (OMIM:620250, 2/7)
- ERCC1: Cockayne syndrome type 2 (ORPHA:90322, occasional)
- RAD51: Fanconi anemia (ORPHA:84, occasional)
- FGFR1 (fibroblast growth factor receptor 1): Pfeiffer syndrome type 1 (ORPHA:93258, occasional)
- CBFB (core-binding factor subunit beta): cleidocranial dysplasia 2 (OMIM:620099, 2/7)
- CFAP300: Primary ciliary dyskinesia (ORPHA:244, occasional)
- ZNF699: DEGCAGS syndrome (OMIM:619488, 1/13)
- DNMT1: hereditary sensory neuropathy-deafness-dementia syndrome (OMIM:614116, 16/18)
- HMOX1: Cystic fibrosis (ORPHA:586, very rare)
- BCOR: Oculofaciocardiodental syndrome (ORPHA:2712, occasional); Microphthalmia, Lenz type (ORPHA:568, occasional); microphthalmia, syndromic 1 (OMIM:309800)
- COL1A1: osteogenesis imperfecta type 4 (OMIM:166220); osteogenesis imperfecta type 1 (OMIM:166200); osteogenesis imperfecta type 3 (OMIM:259420)
- AMOTL1: craniofaciocardiohepatic syndrome (OMIM:621192, 2/10)
- SETD5: Distal deletion 3p syndrome (ORPHA:1620, frequent)
- NRCAM: neurodevelopmental disorder with neuromuscular and skeletal abnormalities (OMIM:619833, 1/7)
- PUF60: Intellectual disability-cardiac anomalies-short stature-joint laxity syndrome (ORPHA:508498, frequent)
- ABCB6: Dyschromatosis universalis hereditaria (ORPHA:241, frequent)
- CRB1: Leber congenital amaurosis (ORPHA:65, occasional)
- KICS2: autosomal recessive intellectual developmental disorder 83 (OMIM:621100, 1/6)
- BCL11A: 2p15p16.1 microdeletion syndrome (ORPHA:261349, occasional)
- YME1L1: optic atrophy 11 (OMIM:617302, 3/4)
- NPM1: Dyskeratosis congenita (ORPHA:1775, occasional)
- NDRG1: Charcot-Marie-Tooth disease type 4D (OMIM:601455)
- LTBP1: cutis laxa, autosomal recessive, type 2E (OMIM:619451, 3/8)
- KMT2C: Kleefstra syndrome due to a point mutation (ORPHA:261652, occasional)
- MED13L: Developmental delay-facial dysmorphism syndrome due to MED13L deficiency (ORPHA:369891, occasional)
- PQBP1: Renpenning syndrome (OMIM:309500, 1/36)
- SMCHD1: facioscapulohumeral muscular dystrophy 2 (OMIM:158901, 6/33)
- SPTLC1: Hereditary sensory and autonomic neuropathy type 1 (ORPHA:36386, occasional)
- SMG8: Alzahrani-Kuwahara syndrome (OMIM:619268, 3/9)
- RSPH4A: Primary ciliary dyskinesia (ORPHA:244, occasional)
- EDN3: Waardenburg-Shah syndrome (ORPHA:897, very frequent)
- ODAD3: Primary ciliary dyskinesia (ORPHA:244, occasional)
- FLNB: Spondylocarpotarsal synostosis (ORPHA:3275, frequent); Larsen syndrome (OMIM:150250, 4/19)
- TNFRSF11A: Juvenile Paget disease (ORPHA:2801, frequent); Dysosteosclerosis (ORPHA:1782, very frequent)
- MBTPS2: IFAP syndrome 1, with or without BRESHECK syndrome (OMIM:308205, occasional); BRESEK syndrome (ORPHA:85284, frequent)
- GJB3: Erythrokeratodermia variabilis (ORPHA:317, occasional)
- MTHFD1: combined immunodeficiency and megaloblastic anemia with or without hyperhomocysteinemia (OMIM:617780)
- BUB1: Mosaic variegated aneuploidy syndrome (ORPHA:1052, occasional)
- FARS2: combined oxidative phosphorylation defect type 14 (OMIM:614946, occasional)
- PRRT2: Familial or sporadic hemiplegic migraine (ORPHA:569, frequent)
- AK2: reticular dysgenesis (OMIM:267500, 1/1); Reticular dysgenesis (ORPHA:33355, very frequent)
- HLA-B (major histocompatibility complex, class I, B): Giant cell arteritis (ORPHA:397, occasional)
- GATC: combined oxidative phosphorylation deficiency 42 (OMIM:618839, 1/1)
- OSTM1: Autosomal recessive malignant osteopetrosis (ORPHA:667, very frequent)
- SDHB: Carney-Stratakis syndrome (ORPHA:97286, frequent)
- MYH14: peripheral neuropathy-myopathy-hoarseness-hearing loss syndrome (OMIM:614369, 4/11)
- FOXJ1: Primary ciliary dyskinesia (ORPHA:244, occasional)
- FOXC1: Axenfeld-Rieger syndrome (ORPHA:782, frequent)
- PEX19 (peroxisomal biogenesis factor 19): Infantile Refsum disease (ORPHA:772, frequent)
- PEX10: Infantile Refsum disease (ORPHA:772, frequent)
- EHMT1: Kleefstra syndrome due to 9q34 microdeletion (ORPHA:96147, occasional); Kleefstra syndrome 1 (OMIM:610253, 38/119); Kleefstra syndrome due to a point mutation (ORPHA:261652, occasional)
- PSAP: Atypical Gaucher disease due to saposin C deficiency (ORPHA:309252, occasional); Infantile Krabbe disease (ORPHA:206436, occasional)
- GDF6: Leber congenital amaurosis (ORPHA:65, occasional); Isolated Klippel-Feil syndrome (ORPHA:2345, frequent); Klippel-Feil syndrome 1, autosomal dominant (OMIM:118100, 20/24)
- TPRKB: Galloway-Mowat syndrome 5 (OMIM:617731, 1/2)
- KDM6B: neurodevelopmental disorder with coarse facies and mild distal skeletal abnormalities (OMIM:618505, 1/52)
- RPE65: Leber congenital amaurosis (ORPHA:65, occasional)
- BORCS8: neurodegeneration, infantile-onset, with optic atrophy and brain abnormalities (OMIM:620987, 2/4)
- SMARCB1: Full schwannomatosis (ORPHA:93921, occasional); Coffin-Siris syndrome (ORPHA:1465, frequent); intellectual disability, autosomal dominant 15 (OMIM:614608, 3/4)
- BRPF1: Distal deletion 3p syndrome (ORPHA:1620, frequent)
- NUP107 (nucleoporin 107): 46,XX gonadal dysgenesis (ORPHA:243, occasional)
- EYA4: Sensorineural deafness with dilated cardiomyopathy (ORPHA:217622, very frequent)
- NDUFA9: mitochondrial complex I deficiency, nuclear type 26 (OMIM:618247, 1/1)
- DNAL1: Primary ciliary dyskinesia (ORPHA:244, occasional)
- GLA: Fabry disease (ORPHA:324, very frequent)
- COL2A1 (collagen type II alpha 1 chain): Spondyloperipheral dysplasia-short ulna syndrome (ORPHA:1856, frequent); Achondrogenesis type 2 (ORPHA:93296, occasional); Kniest dysplasia (ORPHA:485, frequent); 4 more
- IFT56: biliary, renal, neurologic, and skeletal syndrome (OMIM:619534, 1/6)
- TSPAN12: Familial exudative vitreoretinopathy (ORPHA:891, occasional)
- GTF3C3: neurodevelopmental disorder with dysmorphic facies, brain anomalies, and seizures (OMIM:621201, 2/2)
- MSL3: Basilicata-Akhtar syndrome (OMIM:301032, 1/15)
- BBS12: Bardet-Biedl syndrome (ORPHA:110, occasional)
- PTPRQ: autosomal recessive nonsyndromic hearing loss 84A (OMIM:613391)
- FGFR3: Thanatophoric dysplasia type 1 (ORPHA:1860, frequent); Saethre-Chotzen syndrome (ORPHA:794, occasional); Achondroplasia (ORPHA:15, frequent); 7 more
- ACSL4: Alport syndrome-intellectual disability-midface hypoplasia-elliptocytosis syndrome (ORPHA:86818, frequent)
- NSD1: Sotos syndrome (ORPHA:821, frequent); Sotos syndrome (OMIM:117550, 1/1)
- SLC9A3: Cystic fibrosis (ORPHA:586, very rare)
- MANBA: Beta-mannosidosis (ORPHA:118, very frequent); beta-mannosidosis (OMIM:248510)
- SRD5A3 (steroid 5 alpha-reductase 3): SRD5A3-CDG (ORPHA:324737)
- FBXL4: mitochondrial DNA depletion syndrome 13 (OMIM:615471, 7/52)
- PFN1: Paget disease of bone 7 (OMIM:621600, 6/13)
- COG4: microcephalic osteodysplastic dysplasia, Saul-Wilson type (OMIM:618150, 11/14)
- BBS10: Bardet-Biedl syndrome (ORPHA:110, occasional)
- CLCA4 (chloride channel accessory 4): Cystic fibrosis (ORPHA:586, very rare)
- ATP1A3: cerebellar ataxia-areflexia-pes cavus-optic atrophy-sensorineural hearing loss syndrome (OMIM:601338, 1/1)
- SPTLC2 (serine palmitoyltransferase long chain base subunit 2): Hereditary sensory and autonomic neuropathy type 1 (ORPHA:36386, occasional)
- RRM2B: progressive external ophthalmoplegia with mitochondrial DNA deletions, autosomal dominant 5 (OMIM:613077, occasional); Autosomal dominant progressive external ophthalmoplegia (ORPHA:254892, occasional); Adult-onset chronic progressive external ophthalmoplegia with mitochondrial myopathy (ORPHA:329336, frequent); 2 more
- DNAAF1: Primary ciliary dyskinesia (ORPHA:244, occasional)
- RPS6KA3 (ribosomal protein S6 kinase A3): Coffin-Lowry syndrome (OMIM:303600, 1/1)
- DPAGT1: DPAGT1-CDG (ORPHA:86309, very rare)
- NPTX1: spinocerebellar ataxia 50 (OMIM:620158, 3/17)
- SLC26A2: diastrophic dysplasia (OMIM:222600); Diastrophic dysplasia (ORPHA:628, occasional)
- BUB1B: Mosaic variegated aneuploidy syndrome (ORPHA:1052, occasional)
- HIRA: 22q11.2 deletion syndrome (ORPHA:567, frequent)
- TRAPPC12: early-onset progressive encephalopathy-hearing loss-pons hypoplasia-brain atrophy syndrome (OMIM:617669, 3/3)
- PIGA: NEURODEVELOPMENTAL DISORDER WITH EPILEPSY AND HEMOCHROMATOSIS (OMIM:301072, 2/6); multiple congenital anomalies-hypotonia-seizures syndrome 2 (OMIM:300868, 3/3)
- LZTFL1: Bardet-Biedl syndrome (ORPHA:110, occasional)
- FZD4: Familial exudative vitreoretinopathy (ORPHA:891, occasional)
- AFG3L2: optic atrophy 12 (OMIM:618977, 1/3)
- CTCF: CTCF-related neurodevelopmental disorder (OMIM:615502, 10/42)
- COLEC10 (collectin subfamily member 10): 3MC syndrome 3 (OMIM:248340); 3MC syndrome (ORPHA:293843, very frequent)
- PLXND1 (plexin D1): Moebius syndrome (ORPHA:570, occasional)
- FGF3: Deafness with labyrinthine aplasia, microtia, and microdontia (ORPHA:90024, very frequent)
- CCDC28B: Bardet-Biedl syndrome 1 (OMIM:209900)
- PIK3C2A: Oculoskeletodental syndrome (ORPHA:557003, frequent); oculocerebrodental syndrome (OMIM:618440, 3/5)
- DLX5 (distal-less homeobox 5): split hand-foot malformation 1 (OMIM:183600, 35%)
- RAD51C: Fanconi anemia (ORPHA:84, occasional)
- TNFSF11: Autosomal recessive malignant osteopetrosis (ORPHA:667, very frequent)
- CHST14: Musculocontractural Ehlers-Danlos syndrome (ORPHA:2953, occasional); Ehlers-Danlos syndrome, musculocontractural type 1 (OMIM:601776, 4/6)
- LRP2: Donnai-Barrow syndrome (OMIM:222448, 4/4)
- EXOSC2: retinitis pigmentosa-hearing loss-premature aging-short stature-facial dysmorphism syndrome (OMIM:617763, 2/3)
- PEX26: Infantile Refsum disease (ORPHA:772, frequent)
- CEP19: Bardet-Biedl syndrome (ORPHA:110, occasional)
- CEACAM6: Cystic fibrosis (ORPHA:586, very rare)
- PNPLA1: Congenital ichthyosiform erythroderma (ORPHA:79394, frequent)
- RBMX: intellectual developmental disorder, X-linked, syndromic, Gustavson type (OMIM:309555, 20/20)
- COQ7: primary coenzyme Q10 deficiency 8 (OMIM:616733)
- IMPDH1: Leber congenital amaurosis (ORPHA:65, occasional)
- LCA5 (lebercilin LCA5): Leber congenital amaurosis (ORPHA:65, occasional)
- GRIK2: neurodevelopmental disorder with impaired language and ataxia and with or without seizures (OMIM:619580, 1/11)
- SALL1: Townes-Brocks syndrome (ORPHA:857, frequent)
- EPB41L1: intellectual disability, autosomal dominant 11 (OMIM:614257, 4/9)
- PCNA: PCNA-related progressive neurodegenerative photosensitivity syndrome (ORPHA:438134, very frequent)
- TOP3A (DNA topoisomerase III alpha): Autosomal recessive progressive external ophthalmoplegia (ORPHA:254886, occasional)
- SCO2: cardioencephalomyopathy, fatal infantile, due to cytochrome c oxidase deficiency 1 (OMIM:604377, 1/1)
- ATP8B1: benign recurrent intrahepatic cholestasis 1 (OMIM:243300)
- HCCS: Microphthalmia with linear skin defects syndrome (ORPHA:2556, occasional); linear skin defects with multiple congenital anomalies 1 (OMIM:309801, 1/8)
- CACNA1A: Familial or sporadic hemiplegic migraine (ORPHA:569, frequent)
- TRRAP: developmental delay with or without dysmorphic facies and autism (OMIM:618454, 3/24)
- DUSP6: hypogonadotropic hypogonadism 19 with or without anosmia (OMIM:615269, 1/5)
- SDHD: Carney-Stratakis syndrome (ORPHA:97286, frequent)
- GNS: mucopolysaccharidosis type 3D (OMIM:252940, 1/3)
- SEC24C (SEC24 homolog C, COPII component): 22q11.2 deletion syndrome (ORPHA:567, frequent)
- H4C5: Tessadori-Van Haaften neurodevelopmental syndrome 3 (OMIM:619950, 1/17)
- POLR3H: 46,XX gonadal dysgenesis (ORPHA:243, occasional)
- IDS: mucopolysaccharidosis type 2 (OMIM:309900, 22/84)
- NDUFAF4 (NADH:ubiquinone oxidoreductase complex assembly factor 4): mitochondrial complex I deficiency, nuclear type 15 (OMIM:618237)
- SHANK3: Phelan-McDermid syndrome (OMIM:606232, 20%)
- ATL1: Hereditary sensory and autonomic neuropathy type 1 (ORPHA:36386, occasional)
- WFS1: Wolfram-like syndrome (OMIM:614296, 3/3); Wolfram syndrome 1 (OMIM:222300, 9/10)
- GDF3 (growth differentiation factor 3): Isolated Klippel-Feil syndrome (ORPHA:2345, frequent)
- GATB: combined oxidative phosphorylation deficiency 41 (OMIM:618838, 1/1)
- STK36 (serine/threonine kinase 36): ciliary dyskinesia, primary, 46 (OMIM:619436, 1/1); Primary ciliary dyskinesia (ORPHA:244, occasional)
- KCNJ13: Leber congenital amaurosis (ORPHA:65, occasional)
- RD3: Leber congenital amaurosis (ORPHA:65, occasional)
- GJB2: Keratoderma hereditarium mutilans (ORPHA:494, occasional); Bart-Pumphrey syndrome (OMIM:149200, 4/4); palmoplantar keratoderma-deafness syndrome (OMIM:148350)
- BTK: Bruton-type agammaglobulinemia (OMIM:300755); isolated growth hormone deficiency type III (OMIM:307200)
- ZMYND10: Primary ciliary dyskinesia (ORPHA:244, occasional)
- PSMD12: Stankiewicz-Isidor syndrome (OMIM:617516, 2/4)
- COL4A3: Autosomal recessive Alport syndrome (ORPHA:88919, frequent); autosomal dominant Alport syndrome (OMIM:104200, 1/7); Alport syndrome 3b, autosomal recessive (OMIM:620536, 1/6)
- HFE: Cystic fibrosis (ORPHA:586, very rare)
- DYM: Dyggve-Melchior-Clausen disease (ORPHA:239)
- LMNB2: Acquired partial lipodystrophy (ORPHA:79087, frequent)
- MYCN: Feingold syndrome type 1 (OMIM:164280, 8/77)
- RUNX2: Cleidocranial dysplasia (ORPHA:1452, frequent); cleidocranial dysplasia 1 (OMIM:119600)
- KCNE5: Alport syndrome-intellectual disability-midface hypoplasia-elliptocytosis syndrome (ORPHA:86818, frequent)
- TWIST1: Saethre-Chotzen syndrome (ORPHA:794, occasional); Saethre-Chotzen syndrome (OMIM:101400); Non-syndromic bicoronal craniosynostosis (ORPHA:35099, frequent); 1 more
- SLX4: Fanconi anemia complementation group P (OMIM:613951, 1/4); Fanconi anemia (ORPHA:84, occasional)
- DDB2: Xeroderma pigmentosum (ORPHA:910, occasional)
- SPIDR: 46,XX gonadal dysgenesis (ORPHA:243, occasional)
- PLAGL1 (PLAG1 like zinc finger 1): Transient neonatal diabetes mellitus (ORPHA:99886, occasional)
- TGFB1: Cystic fibrosis (ORPHA:586, very rare); Camurati-Engelmann disease (OMIM:131300, 10/67); Camurati-Engelmann disease (ORPHA:1328, occasional)
- ACVR1 (activin A receptor type 1): Fibrodysplasia ossificans progressiva (ORPHA:337, frequent)
- DNAAF11: Primary ciliary dyskinesia (ORPHA:244, occasional)
- POLR1A: acrofacial dysostosis Cincinnati type (OMIM:616462, 2/2)
- NOP56: spinocerebellar ataxia type 36 (OMIM:614153, 31/42); Spinocerebellar ataxia type 36 (ORPHA:276198, very frequent)
- ARSL: X-linked chondrodysplasia punctata 1 (OMIM:302950)
- SPTBN1: developmental delay, impaired speech, and behavioral abnormalities (OMIM:619475, 5/25)
- KAT6B (lysine acetyltransferase 6B): genitopatellar syndrome (OMIM:606170, 3/19); Genitopatellar syndrome (ORPHA:85201, occasional); blepharophimosis - intellectual disability syndrome, SBBYS type (OMIM:603736, 9/19)
- HDAC8: Cornelia de Lange syndrome 5 (OMIM:300882, occasional)
- SPEF2: Primary ciliary dyskinesia (ORPHA:244, occasional)
- TYR: Waardenburg syndrome type 2 (ORPHA:895, very frequent)
- COL1A2: osteogenesis imperfecta type 4 (OMIM:166220); osteogenesis imperfecta type 3 (OMIM:259420)
- PROKR2: hypogonadotropic hypogonadism 3 with or without anosmia (OMIM:244200, 1/10)
- AGO2: Lessel-Kreienkamp syndrome (OMIM:619149, 1/21)
- USP53: cholestasis, progressive familial intrahepatic, 7, with or without hearing loss (OMIM:619658, 2/3)
- SPRY4: hypogonadotropic hypogonadism 17 with or without anosmia (OMIM:615266, 3/14)
- TRIM32: Bardet-Biedl syndrome (ORPHA:110, occasional)
- SPG7: hereditary spastic paraplegia 7 (OMIM:607259, 1/42)
- BBS5: Bardet-Biedl syndrome (ORPHA:110, occasional)
- SOST: SOST-related sclerosing bone dysplasia (OMIM:239100); craniodiaphyseal dysplasia, autosomal dominant (OMIM:122860); sclerosteosis 1 (OMIM:269500)
- SQSTM1: Paget disease of bone 3 (OMIM:167250, occasional); neurodegeneration with ataxia, dystonia, and gaze palsy, childhood-onset (OMIM:617145, 3/9)
- PTEN: Cowden syndrome (ORPHA:201, occasional); Cowden syndrome 1 (OMIM:158350)
- MAP2K2: cardiofaciocutaneous syndrome 1 (OMIM:115150, 3/15)
- TRIP13: Mosaic variegated aneuploidy syndrome (ORPHA:1052, occasional)
- XPC: Xeroderma pigmentosum (ORPHA:910, occasional)
- RPGR (retinitis pigmentosa GTPase regulator): Primary ciliary dyskinesia (ORPHA:244, occasional)
- CFAP418: Bardet-Biedl syndrome (ORPHA:110, occasional)
- FANCG: Fanconi anemia (ORPHA:84, occasional)
- RFT1: RFT1-CDG (ORPHA:244310, very frequent)
- TP63: Rapp-Hodgkin syndrome (OMIM:129400); ectrodactyly, ectodermal dysplasia, and cleft lip-palate syndrome 3 (OMIM:604292)
- NIPBL: Cornelia de Lange syndrome 1 (OMIM:122470, 6/23)
- ERCC5 (ERCC excision repair 5, endonuclease): Xeroderma pigmentosum (ORPHA:910, occasional); Xeroderma pigmentosum-Cockayne syndrome complex (ORPHA:220295, very frequent)
- ASPA: Canavan disease (OMIM:271900)
- PEX11B: Infantile Refsum disease (ORPHA:772, frequent)
- KDM3B: Diets-Jongmans syndrome (OMIM:618846, 4/17)
- DST: congenital myopathy 29 (OMIM:621510, 1/13)
- CPLX1: Wolf-Hirschhorn syndrome (ORPHA:280, frequent)
- USP45: Leber congenital amaurosis (ORPHA:65, occasional)
- PEX14: Infantile Refsum disease (ORPHA:772, frequent)
- ARVCF: 22q11.2 deletion syndrome (ORPHA:567, frequent)
- GAS2L2: Primary ciliary dyskinesia (ORPHA:244, occasional)
- ALMS1: Leber congenital amaurosis (ORPHA:65, occasional)
- GJB4 (gap junction protein beta 4): Erythrokeratodermia variabilis (ORPHA:317, occasional)
- DNAH5: Primary ciliary dyskinesia (ORPHA:244, occasional)
- IFT74: Bardet-Biedl syndrome (ORPHA:110, occasional)
- HYDIN: Primary ciliary dyskinesia (ORPHA:244, occasional)
- SUCLG1: mitochondrial DNA depletion syndrome 9 (OMIM:245400, 1/1)
